Gene list: Liver Calculus
Species: Homo sapiens
Database: Harmonizome dataset DisGeNET Gene-Disease Associations
Link: https://www.disgenet.org/browser/0/1/0/C0574143
Set type: disease
Association: gene-disease associations curated from genetic association studies
Measurement: genetic association by data aggregation from genome-wide association and other genetic association studies

Genes (44):
NGF, MAPK1, AFP, DEFB4B, CD274, MUC5B, GRAP2, TGFB3, DEFB4A, TEP1, CD276, PRKCB, SIRT1, MUC5AC, MUC2, AIMP2, MUC3A, MUC6, CDX2, KRAS, EGFR, MUC17, EZH2, MUC3B, MAPK14,
RNF19A, NGFR, DEFB1, POLDIP2, BECN1, DMBT1, ADGRE2, PRKCA, CDKN2A, CRK, CFTR, GUSB, ZC3H12A, AHSA1, TLR4, TFF1, TGFB2, PRRT2, ADGRE5
